# nemaline myopathy 3

Organism: Mus musculus
Source: Alliance of Genome Resources disease annotations
Evidence codes: IEA electronic annotation; TAS traceable author statement

A nemaline myopathy that has material basis in homozygous, compound heterozygous, or heterozygous mutation in the ACTA1 gene on chromosome 1q42.

Associated genes (1):
- Acta1 (actin alpha 1, skeletal muscle): implicated, TAS (Acta1<tm1Hrd>) PMID:22067542 | implicated via orthology, IEA based on ACTA1 (Hsa)

Identifier: DOID:0110927
Synonyms: autosomal dominant typical congenital myopathy 2A; congenital myopathy 2A; NEM3; NEM3 MYOPATHY, ACTIN, CONGENITAL, WITH EXCESS OF THIN MYOFILAMENTS,; nemaline myopathy 3, autosomal dominant or recessive; nemaline myopathy caused by mutation in the alpha-actin gene
Parent terms: is a autosomal recessive disease; is a nemaline myopathy
